microRNA set: XRCC4
Species: Homo sapiens
Database: miEAA, TransmiR Transcription factors precursor

microRNAs (3):
hsa-mir-10396a, hsa-mir-3648-2, hsa-mir-4485
